GO term: AMP-activated protein kinase activity
Species: Danio rerio
Database: Gene Ontology annotations
Description: Catalysis of the reaction: ATP + a protein = ADP + a phosphoprotein. This reaction requires the presence of AMP.
Identifier: GO:0004679
Synonyms: 5'-AMP-activated protein kinase activity; protein kinase A activity
Parent terms: is a protein serine/threonine kinase activity
Aspect: molecular function
Evidence codes: IEA electronic annotation

Genes annotated directly (2):
- prkaa1 (protein kinase, AMP-activated, alpha 1 catalytic subunit): enables, IEA
- prkaa2 (protein kinase, AMP-activated, alpha 2 catalytic subunit): enables, IEA
